Term: Robinow syndrome
Species: Homo sapiens
Database: DISEASES (Jensen lab), knowledge channel; confidence from 1 to 5
Description: A syndrome characterized by mild to moderate short stature due to growth delays after birth, distinctive craniofacial abnormalities, skeletal malformations and genital abnormalities.
Identifier: DOID:0060254
Synonyms: acral dysostosis with facial and genital abnormalities; autosomal dominant Robinow syndrome; fetal face syndrome; mesomelic dwarfism-small genitalia syndrome; Robinow dwarfism; Robinow-Silverman-Smith syndrome
Parent terms: is a autosomal genetic disease; is a syndrome; is a Urogenital Abnormalities; is a Congenital Limb Deformities; is a Dwarfism; is a Craniofacial Abnormalities

Genes annotated directly: confidence 5, MedlinePlus (8):
- GPC4 (glypican 4)
- RAC3 (Rac family small GTPase 3)
- ROR2 (ROR family WNT receptor 2)
- FZD2 (frizzled class receptor 2)
- DVL3 (dishevelled segment polarity protein 3)
- WNT5A (Wnt family member 5A)
- NXN (nucleoredoxin)
- DVL1 (dishevelled segment polarity protein 1)
